Organism: Homo sapiens
Source: miEAA, NPInter mature

microRNAs (60):
hsa-miR-106a-3p, hsa-miR-10a-3p, hsa-miR-10b-3p, hsa-miR-1207-5p, hsa-miR-1224-3p, hsa-miR-1226-3p, hsa-miR-1229-3p, hsa-miR-125a-3p, hsa-miR-125b-5p, hsa-miR-1268a, hsa-miR-1268b, hsa-miR-1295b-5p, hsa-miR-139-3p, hsa-miR-182-3p, hsa-miR-185-3p, hsa-miR-186-3p, hsa-miR-192-3p, hsa-miR-196b-3p, hsa-miR-202-3p, hsa-miR-212-5p, hsa-miR-215-5p, hsa-miR-216a-3p, hsa-miR-224-5p, hsa-miR-296-3p, hsa-miR-30b-3p,
hsa-miR-3127-3p, hsa-miR-3135b, hsa-miR-326, hsa-miR-330-3p, hsa-miR-33a-3p, hsa-miR-33b-3p, hsa-miR-371a-3p, hsa-miR-373-3p, hsa-miR-376c-3p, hsa-miR-384, hsa-miR-3929, hsa-miR-412-3p, hsa-miR-4306, hsa-miR-4319, hsa-miR-4458, hsa-miR-4462, hsa-miR-4500, hsa-miR-455-3p, hsa-miR-4644, hsa-miR-4695-3p, hsa-miR-4778-3p, hsa-miR-485-3p, hsa-miR-488-3p, hsa-miR-493-5p, hsa-miR-499b-5p,
hsa-miR-5189-5p, hsa-miR-613, hsa-miR-649, hsa-miR-6506-5p, hsa-miR-6715a-3p, hsa-miR-6715b-3p, hsa-miR-6884-5p, hsa-miR-760, hsa-miR-877-3p, hsa-miR-892b

microRNA set: SNHG3
